Organism: Homo sapiens
Source: Enrichr library Jensen TISSUES
Set type: genes or proteins expressed in a tissue or cell type
Resource: http://tissues.jensenlab.org/

Genes (9):
LOC101060101, LINGO4, TMEM236, USP43, TRT-AGT7, NCAPG, VRTN, ELOVL7, DCAF16

Gene set: Longissimus
